Organism: Candidozyma auris
Source: Gene Ontology annotations
Aspect: biological process
Evidence codes: IEA electronic annotation

Genes annotated directly (1):
- B9J08_003878: acts upstream of or within, IEA

Further genes annotated to more specific terms (2):
B9J08_001868, B9J08_002497

GO term: regulation of exit from mitosis
Any process involved in the progression from anaphase/telophase to G1 that is associated with a conversion from high to low mitotic CDK activity.
Identifier: GO:0007096
Parent terms: is a regulation of mitotic cell cycle phase transition
Regulates: regulates exit from mitosis
Child terms with annotated genes: positive regulation of exit from mitosis (2)
